Organism: Mus musculus
Source: miEAA, GO Annotations indirect mature

microRNAs (1):
mmu-miR-133a-5p

microRNA set: blood vessel endothelial cell fate specification (GO:0097101)
